Organism: Mus musculus
Source: Gene Ontology annotations
Aspect: biological process
Evidence codes: IGI genetic interaction; IMP mutant phenotype; ISO sequence orthology

Genes annotated directly (7):
- Wnt2 (WNT family member 2): acts upstream of or within, IMP (positively regulates epithelial cell proliferation involved in lung morphogenesis) PMID:19686689
- Fgfr2 (fibroblast growth factor receptor 2): acts upstream of or within, IMP PMID:16989802
- Cdc42 (cell division cycle 42): involved in, IMP PMID:23219958
- Foxp2 (forkhead box P2): acts upstream of or within, IGI with Foxp1 (positively regulates epithelial cell proliferation involved in lung morphogenesis) PMID:17428829
- Hmga2 (high mobility group AT-hook 2): acts upstream of or within, IMP PMID:24661562
- Fgf7 (fibroblast growth factor 7): acts upstream of or within, ISO
- Srsf6 (serine and arginine-rich splicing factor 6): acts upstream of or within, ISO PMID:23132731

GO term: positive regulation of epithelial cell proliferation involved in lung morphogenesis
Any process that increases the rate or frequency of epithelial cell proliferation that results in the lung attaining its shape.
Identifier: GO:0060501
Parent terms: is a positive regulation of epithelial cell proliferation; is a regulation of epithelial cell proliferation involved in lung morphogenesis
Regulates: positively regulates epithelial cell proliferation involved in lung morphogenesis
